Transcription factor: ZBTB20 (zinc finger and BTB domain containing 20)
Species: Homo sapiens
Database: ChEA3 tissue library, colon
Content: genes co-expressed with the factor in samples of this tissue

Co-expressed genes (300):
OR51M1, GLIPR1L1, DNAH14, OR51Q1, OR51B6, IL1RAPL1, OR51I2, RP11-93M12.1, RPL23P4, OR52D1, RP11-25J3.2, OR51K1P, OR51I1, OR7A19P, AC009310.1, BTF3L4P4, AC005477.1, HMGA2, ANKRD36, KRT8P4, BLID, OR4F3, AC013410.1, CYP19A1, AC159540.14,
OR13K1P, RPL17P17, OR13H1, OR51J1, OR51A10P, TACR3, ABCC2, TAS2R30, DST, C1GALT1P1, RBM17P2, AP004290.1, TAS2R18P, RP11-1264N5.1, AC104389.31, OR51B3P, TAS2R50, MARK3P1, KCNMB2, RP11-343C2.10, RPL7AP23, AC069063.2, TTN, RP11-320P11.1, RP11-673D15.8,
TBC1D19, RP11-451F14.1, TAS2R46, AC003989.4, ANKRD36B, ANKRD36C, DDX3P3, TATDN1P1, RANBP17, OR51B5, TUBB8P1, RBM12B, RP11-268G12.2, TAS2R20, OR51B2, VWDE, TAS2R31, VTI1A, GPR22, AIMP1P2, AC002075.3, TAS2R4, TAS2R3, STXBP5L, RPE65,
TMPRSS11D, ERVFRD-3, RP11-5N19.3, TAS2R14, BRWD1, OR2D3, AP004289.2, KCTD4, ILF2P1, NECTIN3, MTAP, SHPRH, INSYN2A, HTR7, PHF20L1, GAPDHP55, DLEU7, HNRNPRP1, SREK1, RP11-384B12.3, RTTN, ZNF101P2, VPS13B, POLHP1, N4BP2L2,
TMEM161B, TAS2R43, MTND4P32, TAS2R19, B3GALT2, GRIN2B, RP5-916O11.3, RP11-424I3.1, ITPRID2, ADGRV1, TAS2R13, RP11-1023L17.1, THADA, ZNF519, TTLL7, RP11-420K10.1, RP11-767L7.1, HSPD1P11, AP004289.1, MAGI1, ZNF652P1, PTBP2, UCHL5, CCDC66, AC005042.2,
AC009022.1, SRMP2, ESYT3, VPS13A, MTND5P26, SMG1P1, CNTNAP3B, NUDT19P4, ODAD2, CTD-2566J3.2, AC012513.4, HELLS, DDX60L, ACACA, LRRC37A4P, SLC25A14P1, OMG, CCNYL2, NKTR, TAS2R63P, AP000866.1, TBC1D32, NDUFA8P1, LRBA, COL10A1,
EHBP1, GULP1, PAXBP1, SLCO6A1, AC092881.1, TUT4, CPLANE1, OR6A2, RP11-124L9.2, ZGRF1, STXBP4, RP11-777B9.1, USP34, AC096921.2, CEP295, RGS17, KRR1, MRE11, PIGFP2, ZBTB37, POLQ, OR51B8P, AC002543.2, COL4A4, CAPS2,
PFN1P2, MMS22L, UGGT2, FBXO22, ANKRD26, CCDC14, ANKRD18A, ALMS1, BRIP1, ST13P12, ABT1P1, ASB14, PCNX4, PIAS2, CLDN20, MTND2P2, ATM, KNTC1, ARID1B, OR9A3P, RP11-497H16.5, RP3-344J20.1, GDAP1, OR9A4, ARHGAP11B,
SDR42E1P3, ALOX12P2, CPSF6, SMG1P3, TMEM67, ATP8A2P2, SPICE1, CLDN24, POLR3DP1, DDHD1, RP11-18B3.2, DDX18P1, RP11-746P2.3, LRRTM2, ZNF407, PCNX2, RP11-486G15.1, LRP2BP, CTD-2540L5.9, SMAD2, DEFB122, KNOP1P2, AACSP1, CCDC171, DLEU1,
ZNF207, RP11-144O23.8, ZNF100, CC2D2A, FSD1L, ATR, AP000769.1, TMPRSS7, FAT1, GUSBP3, COL6A6, ZNF594, LCORL, ZNF280D, ICE2, USP46, AC104297.1, SHTN1, SCAND3P1, CNOT2, PSMD10P1, PDHA1P1, RP6-127F18.2, ULK4, CHRNG,
RP11-39E3.4, BTBD18, RP11-797J4.1, DMTF1, RP11-474L11.5, RP11-443F16.1, RP1-154J13.3, AFG2A, PCDH7, ETF1P2, SPP2, RP4-814D15.1, WDR64, ARHGAP12, RP11-161H23.10, TAS2R15P, GPR135, PHLDB2, SEPTIN14P12, RP11-646I6.3, ZNG1A, CENPC, ZFPM2, FBXL4, CHD2,
RBM26, COX5BP3, PHIP, RP11-16E23.4, HSPA8P19, TAS2R9, ARID2, KIAA0825, MARCHF1, PPP1R9A, BCAS3, BLOC1S6, TMEM182, GUCY1B2, AHI1, ZNF678, DCBLD2, RP11-749H20.3, MTBP, NANOGP6, NBPF9, GPR52, RALGAPA1P1, ATRX, PRR4
